# Toll Like Receptor 5 (TLR5) Cascade

Organism: Rattus norvegicus
Source: Reactome, Enrichment Map gene sets
Note: members projected from human orthologs

Genes (76):
- Tab2 (TGF-beta activated kinase 1/MAP3K7 binding protein 2)
- Vrk3 (VRK serine/threonine kinase 3)
- Ubb (ubiquitin B)
- Hmgb1l2 (high mobility group box 1 like 2)
- S100b (S100 calcium binding protein B)
- Map2k3 (mitogen activated protein kinase kinase 3)
- Ubbl1 (ubiquitin B like 1)
- Traf6 (TNF receptor associated factor 6)
- Nlrx1 (NLR family member X1)
- Mapk1 (mitogen activated protein kinase 1)
- Nfkb2 (nuclear factor kappa B subunit 2)
- Mapk11 (mitogen-activated protein kinase 11)
- Ikbkg (inhibitor of nuclear factor kappa B kinase regulatory subunit gamma)
- Dusp4 (dual specificity phosphatase 4)
- Atf1 (activating transcription factor 1)
- App (amyloid beta precursor protein)
- Nod1 (nucleotide-binding oligomerization domain containing 1)
- Traf2 (Tnf receptor-associated factor 2)
- Ppp2ca (protein phosphatase 2 catalytic subunit alpha)
- Nfkbib (NFKB inhibitor beta)
- Rps6ka1 (ribosomal protein S6 kinase A1)
- Map3k7 (mitogen activated protein kinase kinase kinase 7)
- Ikbkb (inhibitor of nuclear factor kappa B kinase subunit beta)
- Tab3 (TGF-beta activated kinase 1 (MAP3K7) binding protein 3)
- Map2k4 (mitogen activated protein kinase kinase 4)
- Nfkbia (NFKB inhibitor alpha)
- Hmgb1 (high mobility group box 1)
- Nlrc5 (NLR family, CARD domain containing 5)
- Ager (advanced glycosylation end product-specific receptor)
- Nod2 (nucleotide-binding oligomerization domain containing 2)
- Dusp7 (dual specificity phosphatase 7)
- Usp18 (ubiquitin specific peptidase 18)
- Peli3 (pellino E3 ubiquitin protein ligase family member 3)
- Mapkapk2 (MAPK activated protein kinase 2)
- Nkiras2 (NFKB inhibitor interacting Ras-like 2)
- Peli1 (pellino E3 ubiquitin protein ligase 1)
- Atf2 (activating transcription factor 2)
- Ubc (ubiquitin C)
- Nkiras1 (NFKB inhibitor interacting Ras-like 1)
- Peli2 (pellino E3 ubiquitin protein ligase family member 2)
- Rela (RELA proto-oncogene, NF-kB subunit)
- Mapk9 (mitogen-activated protein kinase 9)
- Ppp2cb (protein phosphatase 2 catalytic subunit beta)
- Ube2v1l1 (ubiquitin conjugating enzyme E2 V1 like 1)
- Rps27a (ribosomal protein S27a)
- Mapk3 (mitogen activated protein kinase 3)
- Jun (Jun proto-oncogene, AP-1 transcription factor subunit)
- Rps6ka3 (ribosomal protein S6 kinase A3)
- Mapkapk3 (MAPK activated protein kinase 3)
- Ppp2r5d (protein phosphatase 2, regulatory subunit B', delta)
- Irak2 (interleukin-1 receptor-associated kinase 2)
- Map3k1 (mitogen-activated protein kinase kinase kinase 1)
- Ppp2r1a (protein phosphatase 2 scaffold subunit A alpha)
- Mapk14 (mitogen activated protein kinase 14)
- Dusp3 (dual specificity phosphatase 3)
- Map2k6 (mitogen-activated protein kinase kinase 6)
- Irak1 (interleukin-1 receptor-associated kinase 1)
- Mapk10 (mitogen activated protein kinase 10)
- Tab1 (TGF-beta activated kinase 1/MAP3K7 binding protein 1)
- Chuk (component of inhibitor of nuclear factor kappa B kinase complex)
- Ppp2r1b (protein phosphatase 2 scaffold subunit A beta)
- Mapk7 (mitogen-activated protein kinase 7)
- Lrrc14 (leucine rich repeat containing 14)
- Fos (Fos proto-oncogene, AP-1 transcription factor subunit)
- Dusp6 (dual specificity phosphatase 6)
- Casp8 (caspase 8)
- LOC134483981 (high mobility group protein B1-like)
- Rps6ka2 (ribosomal protein S6 kinase A2)
- Mapk8 (mitogen-activated protein kinase 8)
- N4bp1 (Nedd4 binding protein 1)
- Rps6ka5 (ribosomal protein S6 kinase A5)
- Hmgb1l1 (high mobility group box 1 like 1)
- Map2k7 (mitogen activated protein kinase kinase 7)
- Ripk2 (receptor-interacting serine-threonine kinase 2)
- Ecsit (ECSIT signaling integrator)
- Usp14 (ubiquitin specific peptidase 14)

Identifier: 10184607
